# nephrotic syndrome

Organism: Saccharomyces cerevisiae S288C
Source: Alliance of Genome Resources disease annotations
Evidence codes: IEA electronic annotation; ISS sequence or structural similarity

A nephrosis characterized by marked increase in glomerular protein permeability resulting in marked elevation of urine protein levels, hypoalbuminemia, hyperlipidemia, and hypercoagulability.

Associated genes (17):
- GPX2 (glutathione peroxidase GPX2): marker via orthology, IEA based on GPX4 (Hsa)
- DPL1 (sphinganine-1-phosphate aldolase DPL1): implicated via orthology, IEA based on Sply (Dme)
- ERG10 (acetyl-CoA C-acetyltransferase): marker via orthology, IEA based on Acat1 (Rno)
- ARE1 (sterol acyltransferase): marker via orthology, IEA based on Dgat1 (Rno), Soat2 (Rno)
- ARE2 (sterol acyltransferase): marker via orthology, IEA based on Dgat1 (Rno), Soat2 (Rno)
- ECM14 (putative metallocarboxypeptidase): marker via orthology, IEA based on CPB2 (Hsa)
- RDI1 (Rdi1p): implicated via orthology, IEA based on Arhgdia (Mmu)
- ERS1 (cystinosin-like protein ERS1): implicated via orthology, IEA based on CTNS (Hsa)
- COF1 (cofilin): marker via orthology, IEA based on Cfl1 (Rno)
- SOD2 (superoxide dismutase SOD2): marker via orthology, IEA based on SOD2 (Hsa)
- SYM1 (ethanol metabolism protein): implicated via orthology, IEA based on Mpv17 (Mmu)
- COQ6 (putative N,N-dimethylaniline monooxygenase COQ6): implicated via orthology, IEA based on Coq6 (Dme) | implicated, ISS based on COQ6 (Hsa) PMID:21540551
- PAN1 (actin cytoskeleton-regulatory complex protein PAN1): implicated via orthology, IEA based on Itsn2 (Mmu)
- COQ2 (4-hydroxybenzoate octaprenyltransferase): implicated via orthology, IEA based on Coq2 (Dme)
- HYR1 (peroxiredoxin HYR1): marker via orthology, IEA based on GPX4 (Hsa)
- GPX1 (glutathione peroxidase GPX1): marker via orthology, IEA based on GPX4 (Hsa)
- COQ8 (protein kinase COQ8): implicated via orthology, IEA based on Coq8 (Dme)

Further genes annotated to more specific terms (9):
- BNI1 (formin BNI1)
- GCN5 (histone acetyltransferase GCN5)
- MDR1 (GTPase-activating protein MDR1)
- NIC96 (linker nucleoporin NIC96)
- NUP120 (Nup120p)
- NUP133 (Nup133p)
- NUP192 (Nup192p)
- NUP84 (Nup84p)
- NUP85 (Nup85p)

Identifier: DOID:1184
Synonyms: Nephrotic Syndromes
Parent terms: is a syndrome; is a nephrosis
Child terms with annotated genes: familial nephrotic syndrome (12)
